Organism: Homo sapiens
Source: Enrichr library Virus-Host PPI P-HIPSTer 2020
Set type: human proteins that interact, or are predicted to interact, with a virus or viral protein
Resource: http://phipster.org/

Genes (22):
- SUMO1 (small ubiquitin like modifier 1)
- UBD (ubiquitin like modifier D)
- ATM (ATM serine/threonine kinase)
- SFN (stratifin)
- NMT1 (N-myristoyltransferase 1)
- YWHAQ (tyrosine 3-monooxygenase/tryptophan 5-monooxygenase activation protein theta)
- YWHAH (tyrosine 3-monooxygenase/tryptophan 5-monooxygenase activation protein eta)
- CMAS (cytidine monophosphate N-acetylneuraminic acid synthetase)
- SRP14 (signal recognition particle 14)
- YWHAZ (tyrosine 3-monooxygenase/tryptophan 5-monooxygenase activation protein zeta)
- STAT1 (signal transducer and activator of transcription 1)
- STAT3 (signal transducer and activator of transcription 3)
- GRB2 (growth factor receptor bound protein 2)
- YWHAE (tyrosine 3-monooxygenase/tryptophan 5-monooxygenase activation protein epsilon)
- SQSTM1 (sequestosome 1)
- YWHAB (tyrosine 3-monooxygenase/tryptophan 5-monooxygenase activation protein beta)
- YWHAG (tyrosine 3-monooxygenase/tryptophan 5-monooxygenase activation protein gamma)
- VCAM1 (vascular cell adhesion molecule 1)
- PFAS (phosphoribosylformylglycinamidine synthase)
- SRC (SRC proto-oncogene, non-receptor tyrosine kinase)
- RAD23B (RAD23 nucleotide excision repair protein B)
- UBC (ubiquitin C)

Gene set: Coxsackievirus A22 vp4
